microRNA set: MT1P3
Species: Homo sapiens
Database: miEAA, NPInter mature

microRNAs (1):
- hsa-miR-106a-3p
